Organism: Mus musculus
Source: Mouse Genome Informatics, Mammalian Phenotype annotations of single-gene genotypes

Genes whose perturbation gives this phenotype (31):
- Pdss2 (prenyl (solanesyl) diphosphate synthase, subunit 2): Pdss2<kd>/Pdss2<kd> PMID:5098070; Pdss2<kd>/Pdss2<kd> PMID:16120817
- Aprt (adenine phosphoribosyl transferase): Aprt<tm1Jat>/Aprt<tm1Jat> PMID:11532086
- Glis2 (GLIS family zinc finger 2): Glis2<tm1Tre>/Glis2<tm1Tre> PMID:17618285; Glis2<tm1Amj>/Glis2<tm1Amj> PMID:18227149
- urehr1: urehr1/urehr1 PMID:17264314
- Dkc1 (dyskeratosis congenita 1, dyskerin): Dkc1<tm1Ppp>/Y PMID:12522253
- Tmem218 (transmembrane protein 218): Tmem218<Gt(OST40451)Lex>/Tmem218<Gt(OST40451)Lex> PMID:25161209
- Slc2a9 (solute carrier family 2 (facilitated glucose transporter), member 9): Slc2a9<tm1.2Thor>/Slc2a9<tm1.2Thor> PMID:19706426
- Col4a5 (collagen, type IV, alpha 5): Col4a5<tm1Yseg>/Y PMID:15153557
- Ace (angiotensin I converting enzyme): Ace<tm1Unc>/Ace<tm1Unc> PMID:7753170
- Slc4a4 (solute carrier family 4 (anion exchanger), member 4): Slc4a4<tm1.1Slin>/Slc4a4<tm1.1Slin> PMID:21228764
- Fan1 (FANCD2/FANCI-associated nuclease 1): Fan1<tm1.1Jrou>/Fan1<tm1.1Jrou> PMID:26980188
- Agt (angiotensinogen): Agt<tm1Unc>/Agt<tm1Unc> PMID:7708716; Agt<tm1Afu>/Agt<tm1Afu> PMID:9507198
- Mitf (melanogenesis associated transcription factor): Mitf<Tg(Tff3-Tmem207)2Tamo>/Mitf<+> PMID:28666097
- Ren1 (renin 1 structural): Ren1<tm3Gom>/Ren1<tm3Gom> PMID:14563659
- Gt(ROSA)26Sor (gene trap ROSA 26, Philippe Soriano): Gt(ROSA)26Sor<tm3(tetO-Mir193)Arte>/Gt(ROSA)26Sor<+> PMID:23502960; Gt(ROSA)26Sor<tm3(tetO-Mir193)Arte>/Gt(ROSA)26Sor<tm3(tetO-Mir193)Arte> PMID:23502960
- Cd2ap (CD2-associated protein): Cd2ap<em1Irgu>/Cd2ap<em1Irgu> PMID:30612599
- Cdk10 (cyclin dependent kinase 10): Cdk10<tm1.2Kald>/Cdk10<tm1.2Kald> PMID:28886341
- Lgmn (legumain): Lgmn<tm1Cptr>/Lgmn<tm1Cptr> PMID:21292981
- Aga (aspartylglucosaminidase): Aga<tm1Vk>/Aga<tm1Vk> PMID:9777961
- Grhpr (glyoxylate reductase/hydroxypyruvate reductase): Grhpr<Gt(OST383093)Lex>/Grhpr<Gt(OST383093)Lex> PMID:22189945
- Cd1d1 (CD1d1 antigen): Cd1d1<tm1Luc>/Cd1d1<tm1Luc> PMID:12902521
- Uox (urate oxidase): Uox<tm1Bay>/Uox<tm1Bay> PMID:11316859
- Mocos (molybdenum cofactor sulfurase): Mocos<em2(IMPC)Ics>/Mocos<em2(IMPC)Ics> PMID:35372998
- Magi2 (membrane associated guanylate kinase, WW and PDZ domain containing 2): Magi2<tm1Key>/Magi2<tm1Key> PMID:25271328
- Hspa5 (heat shock protein family A (Hsp70) member 5): Hspa5<tm1Aoe>/Hspa5<+> PMID:18158912
- Col4a3 (collagen, type IV, alpha 3): Col4a3<tm1Jhm>/Col4a3<tm1Jhm> PMID:8947561; Col4a3<tm1Dec>/Col4a3<tm1Dec> PMID:20197625; Col4a3<tm1Dec>/Col4a3<tm1Dec> PMID:20847057
- Col4a4 (collagen, type IV, alpha 4): Col4a4<m1Btlr>/Col4a4<m1Btlr> PMID:21196518; Col4a4<bwk>/Col4a4<bwk> PMID:24522496
- Rrm2b (ribonucleotide reductase M2 B (TP53 inducible)): Rrm2b<Gt(OST85254)Lex>/Rrm2b<Gt(OST85254)Lex> PMID:15723268
- G6pc1 (glucose-6-phosphatase catalytic subunit 1): G6pc1<tm1Jyc>/G6pc1<tm1Jyc> PMID:8640227
- Dcn (decorin): Dcn<tm1Ioz>/Dcn<tm1Ioz> PMID:11891213
- Ptgs2 (prostaglandin-endoperoxide synthase 2): Ptgs2<tm1Unc>/Ptgs2<tm1Unc> PMID:8521477; Ptgs2<tm1Jed>/Ptgs2<tm1Jed> PMID:11115063; Ptgs2<tm1Unc>/Ptgs2<tm1Unc> PMID:11115063

Phenotype: renal tubule atrophy
acquired diminution of the size of the loops of Henle, the proximal convoluted tubule or the distal convoluted tubule associated with wasting as from death and reabsorption of cells, diminished cellular proliferation, decreased cellular volume, pressure, ischemia, malnutrition, reduced function or malfunction, or hormonal changes
Identifier: MP:0011346
Synonyms: atrophic renal tubules
Parent terms: is a abnormal renal tubule morphology; is a kidney atrophy
